Set: GOBP_POSITIVE_REGULATION_OF_KERATINOCYTE_PROLIFERATION
Species: Homo sapiens
Database: MSigDB 2026.2.Hs, GO biological process
Description: positive regulation of keratinocyte proliferation
Exact source: GO:0010838

Members (15):
- REG3A (regenerating family member 3 alpha)
- MDK (midkine)
- REG3G (regenerating family member 3 gamma)
- FGF7 (fibroblast growth factor 7)
- MIR21 (microRNA 21)
- HAS2 (hyaluronan synthase 2)
- TGM1 (transglutaminase 1)
- EXTL3 (exostosin like glycosyltransferase 3)
- YAP1 (Yes1 associated transcriptional regulator)
- AREG (amphiregulin)
- CDH3 (cadherin 3)
- FGF10 (fibroblast growth factor 10)
- STXBP4 (syntaxin binding protein 4)
- LRG1 (leucine rich alpha-2-glycoprotein 1)
- NOTCH2 (notch receptor 2)
